Organism: Homo sapiens
Source: Enrichr library DisGeNET
Set type: genes associated with a disease
Resource: https://www.disgenet.org

Genes (61):
- ATL3 (atlastin GTPase 3)
- BAX (BCL2 associated X, apoptosis regulator)
- BLNK (B cell linker)
- CCL2 (C-C motif chemokine ligand 2)
- CCL3 (C-C motif chemokine ligand 3)
- CCR5 (C-C motif chemokine receptor 5)
- CD79A (CD79a molecule)
- CD79B (CD79b molecule)
- CLCN7 (Cl-/H+ antiporter 7)
- CRP (C-reactive protein)
- CSF2 (colony stimulating factor 2)
- CXCL2 (C-X-C motif chemokine ligand 2)
- CYBA (cytochrome b-245 alpha chain)
- CYBB (cytochrome b-245 beta chain)
- DERL1 (derlin 1)
- DNMT1 (DNA methyltransferase 1)
- ETS1 (ETS proto-oncogene 1, transcription factor)
- FN1 (fibronectin 1)
- GSR (glutathione-disulfide reductase)
- HBB (hemoglobin subunit beta)
- HLA-DQB1 (major histocompatibility complex, class II, DQ beta 1)
- HLA-DRB1 (major histocompatibility complex, class II, DR beta 1)
- HPGD (15-hydroxyprostaglandin dehydrogenase)
- IBSP (integrin binding sialoprotein)
- IFNA1 (interferon alpha 1)
- IFNA13 (interferon alpha 13)
- IFNG (interferon gamma)
- IFNGR1 (interferon gamma receptor 1)
- IGHM (immunoglobulin heavy constant mu)
- IGLL1 (immunoglobulin lambda like polypeptide 1)
- IL1A (interleukin 1 alpha)
- IL1B (interleukin 1 beta)
- IL1RN (interleukin 1 receptor antagonist)
- ITGA2 (integrin subunit alpha 2)
- LAMC2 (laminin subunit gamma 2)
- LPIN2 (lipin 2)
- LRRC8A (leucine rich repeat containing 8 VRAC subunit A)
- MBD4 (methyl-CpG binding domain 4, DNA glycosylase)
- MMP1 (matrix metallopeptidase 1)
- MMP13 (matrix metallopeptidase 13)
- NCF1 (neutrophil cytosolic factor 1)
- NCF2 (neutrophil cytosolic factor 2)
- NOS3 (nitric oxide synthase 3)
- NTRK1 (neurotrophic receptor tyrosine kinase 1)
- PIK3R1 (phosphoinositide-3-kinase regulatory subunit 1)
- PTGS2 (prostaglandin-endoperoxide synthase 2)
- RETREG1 (reticulophagy regulator 1)
- SERPINE1 (serpin family E member 1)
- SF1 (splicing factor 1)
- SLC9A6 (solute carrier family 9 member A6)
- SLCO2A1 (solute carrier organic anion transporter family member 2A1)
- SPTLC2 (serine palmitoyltransferase long chain base subunit 2)
- STAT1 (signal transducer and activator of transcription 1)
- TCF3 (transcription factor 3)
- TCIRG1 (T cell immune regulator 1, ATPase H+ transporting V0 subunit a3)
- TIMP1 (TIMP metallopeptidase inhibitor 1)
- TLR2 (toll like receptor 2)
- TLR4 (toll like receptor 4)
- TM2D1 (TM2 domain containing 1)
- TMEM158 (transmembrane protein 158)
- TP53BP2 (tumor protein p53 binding protein 2)

Gene set: Osteomyelitis
